Organism: Homo sapiens
Source: GenCC gene-disease validity submissions

Genes (1):
- RIPPLY2 (ripply transcriptional repressor 2): limited (autosomal recessive, Ambry Genetics); strong (autosomal recessive, Labcorp Genetics (formerly Invitae)) PMID:17360776 PMID:25343988; limited (unknown, Labcorp Genetics (formerly Invitae)) PMID:17360776 PMID:17531978; strong (autosomal recessive, PanelApp Australia) PMID:25343988 PMID:29761784

Disease: spondylocostal dysostosis 6, autosomal recessive
Identifier: MONDO:0014694
